# NONHSAG026629

Organism: Homo sapiens
Source: miEAA, NPInter mature

microRNAs (4):
hsa-miR-18a-3p, hsa-miR-18b-5p, hsa-miR-4735-5p, hsa-miR-493-5p
